Organism: Homo sapiens
Source: MSigDB 2026.2.Hs, GO biological process

Members (6):
- NRP1 (neuropilin 1)
- NRP2 (neuropilin 2)
- PLXNA3 (plexin A3)
- PLXNA4 (plexin A4)
- SEMA3A (semaphorin 3A)
- SEMA3F (semaphorin 3F)

Gene list: GOBP_TRIGEMINAL_NERVE_MORPHOGENESIS
trigeminal nerve morphogenesis
Exact source: GO:0021636
